protein localization to Golgi apparatus
Dictyostelium discoideum, Gene Ontology annotations

A process in which a protein is transported to, or maintained in, a location within the Golgi apparatus.

Identifier: GO:0034067
Synonyms: protein localisation in Golgi apparatus; protein localization in Golgi apparatus
Parent terms: is a protein localization to organelle
Child terms with annotated genes: protein retention in Golgi apparatus (5); protein localization to Golgi membrane (2)
Aspect: biological process
Evidence codes: IBA biological aspect of ancestor

Genes annotated directly (2):
- arfrp1 (ADP-ribosylation factor-like protein): involved in, IBA
- DDB_G0269368 (hypothetical protein): involved in, IBA

Further genes annotated to more specific terms (7):
vps26, arl5, vps15, arrL, cog7, vps5, vps35
